Organism: Homo sapiens
Source: Enrichr library Orphanet Augmented 2021
Set type: genes associated with a disease
Resource: http://www.orphadata.org/

Genes (101):
ABI3, ACP5, ADA2, ADH1B, AIF1, ALDOB, ANPEP, APBB1IP, APOA4, APOC3, APOL3, ASGR2, C1QA, C2, C3orf85, CCL14, CCR5, CD1C, CD2, CD248, CD300A, CD3E, CD4, CD52, CD7,
CD74, CD79B, CIDEB, CLEC10A, CLEC3B, CMKLR1, CREB3L3, CYP4F2, DNASE1L3, DOK2, DPP4, ENPP7, FABP1, FCGRT, FGL2, FOLR2, GIMAP4, GIMAP5, GIMAP6, GIMAP7, GIMAP8, GPA33, GRAP, GZMA, GZMK,
HAAO, IGHA1, IGHA2, IGHG2, IGHM, IGKC, IGLC1, IGLC2, IGLC3, IGLL5, IL32, JAML, JCHAIN, LGALS2, LILRB5, LRRC32, LSP1, MOGAT2, MPEG1, MS4A4A, MYO7B, NAALADL1, NR1I2, OTC, OXER1,
PLA2G12B, PLVAP, PRAP1, RIPK3, RNASE6, SASH3, SERPING1, SIGLEC1, SIT1, SLC1A7, SLC5A9, SLC7A7, SMIM24, SPON2, TM4SF5, TMEM150B, TMEM176A, TMEM176B, TMEM82, TNFRSF14, TNFRSF1B, TYROBP, UBA7, UGT2A3, XPNPEP2,
ZAP70

Set: Renin-angiotensin-aldosterone system-blocker-induced angioedema ORPHA:100057
